Organism: Rattus norvegicus
Source: Alliance of Genome Resources disease annotations
Evidence codes: IEA electronic annotation

Associated genes (1):
- Nnt (nicotinamide nucleotide transhydrogenase): implicated via orthology, IEA based on NNT (Hsa)

Disease: glucocorticoid deficiency 4 with or without mineralocorticoid deficiency
A familial glucocorticoid deficiency that has material basis in homozygous or compound heterozygous mutation in the NNT gene on chromosome 5p12.
Identifier: DOID:0061243
Synonyms: GCCD4; Glucocorticoid Deficiency 4
Parent terms: is a autosomal recessive disease; is a familial glucocorticoid deficiency; is a Adrenal Insufficiency
